Compounds and their targets, Probes & Drugs
Organism: Homo sapiens

PD190315: SCN9A (biochemical pActivity 5.34)
PD190621: SCN9A (biochemical pActivity 5.34)
PD191364: SCN9A (biochemical pActivity 5.34)
PD189449: SCN9A (biochemical pActivity 5.35; cellular pActivity 5.35)
PD192261: SCN9A (biochemical pActivity 5.35; cellular pActivity 5.35)
PD190620: SCN9A (biochemical pActivity 5.37)
PD190851: SCN9A (biochemical pActivity 5.37)
PD190859: SCN9A (biochemical pActivity 5.37)
PD191477: SCN9A (biochemical pActivity 5.37)
PD190149: SCN9A (biochemical pActivity 5.37; cellular pActivity 5.37)
PD192160: SCN9A (biochemical pActivity 5.37; cellular pActivity 5.37)
PD192207: SCN9A (biochemical pActivity 5.37; cellular pActivity 5.37)
PD190858: SCN9A (biochemical pActivity 5.38)
PD189226: SCN9A (biochemical pActivity 5.38; cellular pActivity 5.38)
(R)-XEN402: SCN9A (biochemical pActivity 5.38; cellular pActivity 5.72)
PD190051: SCN9A (biochemical pActivity 5.3; cellular pActivity 5.3)
PD190056: SCN9A (biochemical pActivity 5.3; cellular pActivity 5.3)
PD191003: SCN9A (biochemical pActivity 5.4)
PD191476: SCN9A (biochemical pActivity 5.4)
PD189360: SCN9A (biochemical pActivity 5.41)
PD190857: SCN9A (biochemical pActivity 5.41)
PD191129: SCN9A (biochemical pActivity 5.41)
PD191257: SCN9A (biochemical pActivity 5.41)
PD191881: SCN9A (biochemical pActivity 5.41); SCN5A (biochemical pActivity 4.7)
PD190338: SCN9A (biochemical pActivity 5.41; cellular pActivity 5.41)
PD192133: SCN9A (biochemical pActivity 5.41; cellular pActivity 5.41)
PD190790: SCN9A (biochemical pActivity 5.41; cellular pActivity 5.72)
PD190208: SCN9A (biochemical pActivity 5.42)
PD190357: SCN9A (biochemical pActivity 5.42)
PD190619: SCN9A (biochemical pActivity 5.42)
PD191268: SCN9A (biochemical pActivity 5.42)
PD191269: SCN9A (biochemical pActivity 5.42)
PD191935: SCN9A (biochemical pActivity 5.42; cellular pActivity 5.42)
PD189600: SCN9A (biochemical pActivity 5.42; cellular pActivity 5.42); KCNH2 (cellular pActivity 7.4)
PD189582: SCN9A (biochemical pActivity 5.43; cellular pActivity 5.43)
PD191139: SCN9A (biochemical pActivity 5.44)
PD190132: SCN9A (biochemical pActivity 5.44; cellular pActivity 5.44)
PD189705: SCN9A (biochemical pActivity 5.44; cellular pActivity 5.44); KCNH2 (cellular pActivity 4.77)
PD190364: SCN9A (biochemical pActivity 5.45)
PD191138: SCN9A (biochemical pActivity 5.45)
